NVP-TAE684
Homo sapiens, DSigDB

Evidence: kinase inhibitor profiling, Roche panel

Targets (18):
- ACVR1 (activin A receptor type 1): Ki 10.0 nM
- AURKA (aurora kinase A): Ki 12.5893 nM
- AXL (AXL receptor tyrosine kinase): Ki 10.0 nM
- CAMK2D (calcium/calmodulin dependent protein kinase II delta): Ki 3.98107 nM
- CAMK2G (calcium/calmodulin dependent protein kinase II gamma): Ki 12.5893 nM
- CHEK2 (checkpoint kinase 2): Ki 1.25893 nM
- EGFR (epidermal growth factor receptor): Ki 10.0 nM
- FLT4 (fms related receptor tyrosine kinase 4): Ki 7.94328 nM
- FRK (fyn related Src family tyrosine kinase): Ki 2.51189 nM
- ITK (IL2 inducible T cell kinase): Ki 5.01187 nM
- PHKG2 (phosphorylase kinase catalytic subunit gamma 2): Ki 7.94328 nM
- PLK4 (polo like kinase 4): Ki 3.16228 nM
- PRKAA1 (protein kinase AMP-activated catalytic subunit alpha 1): Ki 10.0 nM
- PTK6 (protein tyrosine kinase 6): Ki 12.5893 nM
- RPS6KA3 (ribosomal protein S6 kinase A3): Ki 10.0 nM
- SLK (STE20 like kinase): Ki 5.01187 nM
- TNK2 (tyrosine kinase non receptor 2): Ki 0.794328 nM
- TSSK2 (testis specific serine kinase 2): Ki 10.0 nM
